Organism: Homo sapiens
Source: DisGeNET, all sources
Class: Disease or Syndrome

Score below 0.1, mostly text-mined (11):
HLA-DRB1, HLA-DQA1, RBM45, CRYAB, MLANA, HLA-C, HLA-DPB1, PDCD1, PLXNA2, CD274, RTL1

Disease: Ophthalmia, Sympathetic
UMLS: C0029077
